# ZNF280C (zinc finger protein 280C)

Organism: Homo sapiens
Source: ChEA3 tissue library, brain
Content: genes co-expressed with the factor in samples of this tissue

Co-expressed genes (300):
RPL31P53, RP13-619I2.2, RP11-476J6.1, RP11-3L10.2, EIF2S3, MAD2L1, HMGB2, NPM1, RPS25, ODC1, PRTG, HMGN2, TPX2, SFRP2, SMC3, H2AZ1, CHEK1, HNRNPA2B1, HMGB3, SMARCC1, HNRNPA1, TRIM24, SINHCAF, BIRC5, CHD7,
CKS1B, PRPS1P1, RAN, ORC6, NMNAT1P5, CTC-550M4.1, EXOSC8, ZNF462, CCNB2, ZNF738, OR5BH1P, RPS3, TET1, RP1-154J13.3, CSE1L, MKI67, HSPD1, NAE1, HELLS, IGF2BP3, SALL4, TMSB15A, WDR43, HNRNPR, CKAP2,
LRRN1, SRP9, NAP1L1, NASP, DEK, LBR, RPL5, COA1, SRSF7, CKS2, HNRNPD, RP11-241J12.1, CCDC138, CCT6A, RNF19BPX, RP11-512N21.1, KIF4A, RPL18A, MTRNR2L6, SKP2, CYCSP19, EZH2, CCT5, EIF3E, RPL21,
CBX5, PRR11, CCDC150, KLRF2, HAUS1, SET, UBE2C, TMEM97, TOMM5, RBMX, HNRNPH3, OR13H1, IGF2BP1, C4orf46, APEX1, SUMO2, TRA2B, KIF18B, NDNF, HMGN3, RSL1D1, RPS13, RPL23, OR9K2, PHF6,
TMPO, SNRPD1, ATP11C, RP11-113A11.3, NUSAP1, ILF2, SNRPF, GLI3, RANP9, SERF1AP1, PARD6B, PMS1, XPNPEP3, SPC25, SNRPG, RP11-1292F20.1, RP11-223J6.1, SKIDA1, BCCIP, OFD1P12Y, ZRANB3, DCLRE1C, RP11-481A20.8, NR6A1, TSPAN6,
DUX4L10, DUX4L11, DUX4L14, DUX4L15, UBTFL7, CCNB1, MTCO3P46, CENPU, ERVW-2, MS4A10, TRIM71, RP11-107P7.1, OR8A2P, OR8A1, STIL, SNRPD3, SGO1, SNRPC, NUCLEOLIN, HSPE1, AC006499.2, ZPR1, ARL2BPP5, PDE7A, PAICS,
AP000351.1, SERBP1, ZNF121, RNASE8, RPLP0, HNRNPC, G3BP1, FANCD2, RPL19, GJC1, VN1R70P, CPSF3, OR8B3, DUX4L13, RP11-374I15.1, DEFA9P, RP11-223J15.2, LIN28B, KIF11, SMC4, TGFBR1, SMARCE1, CTA-415G2.2, MGME1, RPL15,
RP11-666A1.4, RP1-107N3.2, OR11M1P, RP11-359H3.4, TNFRSF13C, RP11-245G13.1, RNF10P1, HIKESHI, PCLAF, SKA1, AP000867.14, KRTAP19-4, NPAP1P6, EEF1A1, HMGA2, RPS15A, OR1A1, MPLKIP, MCM8, SLC4A1APP2, RP11-829H16.1, MAPK1IP1L, CLEC2D, ABRAXAS1, KIF14,
RP11-138H8.4, PTBP2, ATG3P1, SLC17A2, SNRPE, RP11-338I24.1, ATAD5, RP11-62C3.10, KRTAP10-6, CCNA2, PPAT, OR56A7P, SRSF3, PTTG1, REST, PRKDC, SINHCAFP3, EEF1B2, SUMO1, TOR1AIP2, WNK3, TMX1, TP53, PRDX4, AC073072.6,
ZNF714, DEFA8P, NHLRC2, FGFBP3, RP11-369K17.2, OR10U1P, H4C7, CDC123, EIF3M, SRSF10, OR6C69P, PDK1, CDV3, RPL23A, IGF2BP2, RPS2P25, RP2, BUB1P1, CTD-2218K11.3, RP11-618I10.2, RP11-44N17.2, ECT2, CGAS, RP11-325O24.5, TRIM59,
CDC20, SETD6P1, EIF3L, OR4D7P, TMEM209, CTD-2008P7.7, FDFT1, NUP107, RP13-34L8.8, KIF20A, UHRF1, SNRPGP16, RAC1P6, POTEB2, MARVELD2, DEFB133, SCP2D1, AC156455.2, TTK, CCNB1IP1, NME1, MPHOSPH10, POU2F1, MTND1P5, ARHGAP11A,
OR10D3, OR4A4P, OR10D5P, NUDCD2, IFNA16, DEFB128, IGLJCOR18, DPRXP7, OR4A15, RP11-479G22.7, OR2W4P, GGH, YAP1P2, HDAC2, SKA3, THRAP3, PTMA, RP11-960H2.1, ISCUP1, SPC24, SGO1P2, RP11-72M10.2, CTA-369K23.1, RP5-937E21.1, OR4A9P
